abnormal adiponectin level
Mus musculus (genes given as human orthologs), Harmonizome dataset MPO Gene-Phenotype Associations

abnormal level of a protein hormone that regulates glucose homeostasis and metabolism of lipids; it is normally produced by adipose tissue (Mammalian Phenotype Ontology, MP_0004891)

Link: http://www.informatics.jax.org/searches/Phat.cgi?id=MP:0004891
Set type: phenotype
Association: gene-phenotype associations from phenotyping studies of knockout mice
Measurement: association by various assays depending on phenotype

Genes (46):
- ACTB (actin beta)
- ADIPOQ (adiponectin, C1Q and collagen domain containing)
- ADIPOR2 (adiponectin receptor 2)
- AKT1 (AKT serine/threonine kinase 1)
- BBS12 (Bardet-Biedl syndrome 12)
- BCAT2 (branched chain amino acid transaminase 2)
- BRD2 (bromodomain containing 2)
- BSCL2 (BSCL2 lipid droplet biogenesis associated, seipin)
- CAV1 (caveolin 1)
- CCL13 (C-C motif chemokine ligand 13)
- CD36 (CD36 molecule (CD36 blood group))
- CDH13 (cadherin 13)
- CES1 (carboxylesterase 1)
- CIDEB (cell death inducing DFFA like effector b)
- CREBBP (CREB binding lysine acetyltransferase)
- DOK1 (docking protein 1)
- GHR (growth hormone receptor)
- GSTK1 (glutathione S-transferase kappa 1)
- IGFBP3 (insulin like growth factor binding protein 3)
- IKBKE (inhibitor of nuclear factor kappa B kinase subunit epsilon)
- ITPRID2 (ITPR interacting domain containing 2)
- KLB (klotho beta)
- LEPR (leptin receptor)
- LIPE (lipase E, hormone sensitive type)
- LMNA (lamin A/C)
- LRP6 (LDL receptor related protein 6)
- MARK2 (microtubule affinity regulating kinase 2)
- MARK3 (microtubule affinity regulating kinase 3)
- MC4R (melanocortin 4 receptor)
- MSTN (myostatin)
- NCOA3 (nuclear receptor coactivator 3)
- NCOR2 (nuclear receptor corepressor 2)
- NOS1 (nitric oxide synthase 1)
- NOS2 (nitric oxide synthase 2)
- NOS3 (nitric oxide synthase 3)
- PDE3B (phosphodiesterase 3B)
- PLSCR3 (phospholipid scramblase 3)
- PPARG (peroxisome proliferator activated receptor gamma)
- RLN3 (relaxin 3)
- SERTAD2 (SERTA domain containing 2)
- SIK3 (SIK family kinase 3)
- TBC1D4 (TBC1 domain family member 4)
- TLR4 (toll like receptor 4)
- TNKS (tankyrase)
- UCP2 (uncoupling protein 2)
- ZEB1 (zinc finger E-box binding homeobox 1)
